microRNA set: positive regulation of oxidative stress-induced neuron intrinsic apoptotic signaling pathway (GO:1903378)
Species: Mus musculus
Database: miEAA, GO Annotations indirect mature

microRNAs (23):
- mmu-miR-1251-5p
- mmu-miR-136-5p
- mmu-miR-17-5p
- mmu-miR-181a-5p
- mmu-miR-182-5p
- mmu-miR-208a-3p
- mmu-miR-208b-3p
- mmu-miR-223-3p
- mmu-miR-25-3p
- mmu-miR-27a-3p
- mmu-miR-29a-3p
- mmu-miR-29a-5p
- mmu-miR-29b-3p
- mmu-miR-29c-3p
- mmu-miR-30e-5p
- mmu-miR-3102-3p
- mmu-miR-324-3p
- mmu-miR-340-5p
- mmu-miR-344f-3p
- mmu-miR-425-5p
- mmu-miR-499-5p
- mmu-miR-669d-5p
- mmu-miR-767
